# Hermansky-Pudlak syndrome 2

Organism: Xenopus laevis
Source: Alliance of Genome Resources disease annotations
Evidence codes: IEA electronic annotation

A Hermansky-Pudlak syndrome that has material basis in homozygous or compound heterozygous mutation in the gene encoding the beta-3A subunit of the AP3 complex (AP3B1) on chromosome 5q14.1.

Associated genes (1):
- ap3b1.L (adaptor related protein complex 3 subunit beta 1 L homeolog): implicated via orthology, IEA based on AP3B1 (Hsa)

Identifier: DOID:0060540
Synonyms: Hermansky-Pudlak syndrome with neutropenia; HPS2; Platelet defects and oculocutaneous albinism
Parent terms: is a Hermansky-Pudlak syndrome
